GO term: cytochrome-b5 reductase activity, acting on NAD(P)H
Species: Arabidopsis thaliana
Database: Gene Ontology annotations
Description: Catalysis of the reaction: 2 Fe(III)-[cytochrome b5] + NAD(P)H = 2 Fe(II)-[cytochrome b5] + NAD(P)+ + H+.
Identifier: GO:0004128
Parent terms: is a oxidoreductase activity, acting on NAD(P)H, heme protein as acceptor
Child terms with annotated genes: cytochrome-b5 reductase activity, acting on NADH (2)
Aspect: molecular function
Evidence codes: IBA biological aspect of ancestor; IDA direct assay

Genes annotated directly (1):
- CBR (NADH:cytochrome B5 reductase 1): enables, IDA PMID:17227547; IDA PMID:9880378

Genes annotated directly: enables, IBA (4):
AT5G20080, NIA1, NIA2, RLF
